# neuroblast development

Organism: Drosophila melanogaster
Source: Gene Ontology annotations
Aspect: biological process
Evidence codes: IMP mutant phenotype

The process aimed at the progression of a neuroblast over time, from initial commitment of the cell to a specific state, to the mature neuroblast. It does not include processes where the neuroblast turns into a glial cell or a neuron.

Genes annotated directly (19):
- abd-A (abdominal A): involved in, IMP PMID:18948419
- Antp (Antennapedia): involved in, IMP PMID:18948419
- arm (armadillo): involved in, IMP PMID:15479740
- brat (brain tumor): involved in, IMP PMID:18342578
- cas (castor): involved in, IMP PMID:18948419
- D (Dichaete): involved in, IMP PMID:25501037
- dpn (deadpan): involved in, IMP PMID:23056424
- ems (empty spiracles): involved in, IMP PMID:17314131
- klu (klumpfuss): involved in, IMP PMID:22884370
- mid (midline): involved in, IMP PMID:16499900
- N (Notch): involved in, IMP PMID:18342578; IMP (positively regulates neuron apoptotic process) PMID:19762424; IMP PMID:23056424
- nab (nab): involved in, IMP PMID:18948419
- numb (numb): involved in, IMP PMID:18342578
- pdm2 (POU domain protein 2): involved in, IMP PMID:18948419
- sqz (squeeze): involved in, IMP PMID:18948419
- svp (seven up): involved in, IMP PMID:22071101
- tll (tailless): involved in, IMP PMID:25501037
- vnd (ventral nervous system defective): involved in, IMP PMID:17038517
- wg (wingless): involved in, IMP PMID:19088087

Identifier: GO:0014019
Parent terms: is a cell development; part of neuroblast differentiation
